Disease: retinitis pigmentosa 26
Species: Homo sapiens
Database: GenCC gene-disease validity submissions
Identifier: MONDO:0012024

Genes (1):
- CERKL (CERK like autophagy regulator): strong (autosomal recessive, Labcorp Genetics (formerly Invitae)) PMID:14681825 PMID:18515597; definitive (autosomal recessive, G2P) PMID:14681825 PMID:18055789; definitive (autosomal recessive, Natera)
